Organism: Homo sapiens
Source: ChEA3 tissue library, ovary
Content: genes co-expressed with the factor in samples of this tissue

Co-expressed genes (300):
GTF2F1, RAB11B, FAM171A2, PCGF2, RTN4R, MTA1, ZNF282, DVL3, ZNF768, RNF26, POMGNT2, ZNF598, IRF2BP1, CCDC71, MEN1, THAP4, NELFB, CHERP, CTXN1, GFER, CBX2, MLST8, REPIN1, NAA60, SPINDOC,
RAB40C, TCF3, BTBD2, ZNF853, MED24, CASKIN2, MCM2, SLC4A2, ZNF219, CTB-50L17.10, NT5DC2, ARHGEF17, ZNF668, KIAA2013, BRAT1, TMEM161A, GPS1, PDK2, AC093838.4, CIZ1, ERF, KRABD3, WIZ, FBXL19, CHTF18,
TEDC2, RNPS1, PTOV1, FZD2, FASN, GPR137, ATG4B, SMARCA4, FOXP4, FAAP100, RTL8C, PTPN23, TMEM115, CD276, SLC75A1, WDR18, APBB1, RABL6, KEAP1, E4F1, NFKBIL1, DNAAF5, FUS, SETD1A, MLLT1,
SGTA, CEP131, CAMSAP3, RNF187, SHISA5, NPRL3, SCYL1, JMJD8, CRTC1, EHMT2, MED16, NR2F6, ZNF687, HCFC1, SOX12, TLE5, UPF1, RFNG, CDK11B, ZNF703, HNRNPM, MAZ, TCEA2, ISYNA1, HSPBP1,
SERPINH1, LRRTM1, VASN, TCF7L1, PAK4, GIT1, MAP1S, ZNF786, RUSF1, GIPC1, AL034550.1, PIGQ, TMEM94, TTYH3, MEX3A, ABHD8, DNPH1, PCIF1, PRKAR1B, POLD1, INTS1, PLEKHM2, SLC25A23, CORO1B, ZBTB12,
TELO2, HNRNPA0, SH3GL1, GLIS2, B4GALNT4, ZNF212, TSC2, MAP2K2, TBKBP1, ARMC5, RALY, INPPL1, SLC2A4RG, TUBB4A, VPS37D, EEFSEC, C1orf159, TMEM132E, GRK1, ATP13A1, TP53I13, CLIP3, TSR3, TBL3, DNAJC4,
UBALD1, PCBP1, RP11-174O3.1, TRAF7, ZNF205, PTBP1, TTYH2, GPSM1, MAPK8IP3, STK25, ZCCHC3, CNNM3, DVL2, MIB2, TMUB1, DDX54, UBQLN4, ASPNAT, ABL1, PRX, SSNA1, ZMYM3, HNRNPA3, CLCN7, INPP5E,
CCDC78, DUS1L, PHRF1, FKBP8, ADRM1, CRAMP1, LONP1, ATG4D, FDXR, CSNK1D, PYY, MED12, TMEM201, LSM14B, PRPF19, UBTD1, FOXD4, FBN3, PHC1P1, GTPBP6, BCKDK, RHBDD3, PRRT4, RACK1, KHSRP,
SF3A2, MAFIP, CERS1, DLX4, CLSTN1, FBXW9, NCOR2, FBXL12, ZSWIM9, MZT2B, IFRD2, LAMB2, KATNB1, ZNF787, TMEM259, PNPLA2, AIP, GFRA3, PKD1P1, QTRT1, RCOR2, B4GAT1, BCL9L, NR5A1, GNB2,
TAB1, TADA3, ATP6V0C, CHPF, DDX49, OGFOD3, NRGN, CHMP4B, SLC35H1, CSNK1G2, ZNF512B, TNPO2, SCAND1, SLC10A3, VAX2, MRPL4, ZNHIT2, RP11-364L4.1, THAP11, RAB1B, FASTK, AKT1S1, ECI1, PAX8, RPL28,
UBXN6, TRMT61A, AC005336.5, PRPF31, ESPNL, FBXW5, RP11-49P4.7, DAZAP1, ADGRB2, EIF3G, PCDH8, TRIM28, AP000344.4, NOTCH3, CTDSP1, GPRC5B, ALX4, DUSP9, PRR12, ZNF414, MRPS34, WDR24, BAG6, SAMD11, RNF126,
USP22, FAM181A, SPATC1L, CHST14, SMPD4, INO80B-WBP1, SIVA1, PALM, PKD1P6, CPTP, CTC-360G5.8, MRPS2, SIX5, ADRA1D, CDIP1, SALL2, ZNF784, CLPP, TRIL, ARFGAP1, TPBGL, HOXD11, AP3D1, TMEM109, WFS1

Transcription factor: ZNF358 (zinc finger protein 358)
